Gene set: Fragile X syndrome ORPHA:908
Species: Homo sapiens
Database: Enrichr library Orphanet Augmented 2021
Set type: genes associated with a disease
Resource: http://www.orphadata.org/

Genes (101):
ARID4A, ARID4B, ARIH1, ATRX, BCLAF1, BDP1, BLTP1, BOD1L1, BPTF, BRAF, BRWD1, BRWD3, C2CD5, CCNT2, CEP350, CUL4B, DDX3X, DHX36, DICER1, DYRK1A, EPC2, ERBIN, FAM199X, FBXO11, FMR1,
GCC2, GPBP1, GTF2A1, HELZ, IREB2, KAT6A, KRIT1, LCOR, MATR3, MBTD1, MED13, MIB1, MIER1, MKLN1, MON2, MYSM1, NIPBL, OSBPL8, PAPOLA, PDS5B, PHC3, PHF3, PHIP, PIKFYVE, PKN2,
PPP1R12A, PPP4R2, PPP4R3A, PPP4R3B, PUM2, RB1CC1, RBBP6, RBM26, RBM39, RC3H2, RICTOR, RLIM, ROCK1, RSF1, SCAF11, SENP6, SETX, SMC5, SMCHD1, SMG1, SNX13, SP3, SPAST, SREK1, STAG2,
STRN, TAB3, TAF1, TAOK1, TASOR, THOC2, TLK1, TPR, TRIM33, UBN2, USP33, USP34, USP9X, VPS54, WAC, WAPL, XRN1, YTHDC1, YTHDC2, ZC3H11A, ZDHHC17, ZMYM2, ZNF148, ZNF292, ZNF638,
ZNF644
